chemical compound accumulation: increased (reactive oxygen species) (part 3 of 3)
Saccharomyces cerevisiae S288C, Saccharomyces Genome Database phenotype annotations

Parent terms: is a chemical compound accumulation: increased

Genes whose perturbation gives this phenotype, continued:
- SPE1: null, classical genetics PMID:19801973
- SPF1 (ion-transporting P-type ATPase SPF1): null, homozygous diploid, cobalt dichloride (1mM), increased intracellular accumulation of ROS in cells treated with CoCl2 for 12 hrs; possible defect  PMID:31904504
- SPT4: null, homozygous diploid, cobalt dichloride (1mM), increased intracellular accumulation of ROS in cells treated with CoCl2 for 12 hrs; possible defect  PMID:31904504; null, homozygous diploid, sodium dodecyl sulfate (0.015%), increased accumulation of ROS relative to wt after treatment for 2hr with SDS PMID:32066383
- SRF1: null, homozygous diploid, sodium dodecyl sulfate (0.015%), increased accumulation of ROS relative to wt after treatment for 2hr with SDS PMID:32066383
- SRN2: null, homozygous diploid, cobalt dichloride (1mM), increased intracellular accumulation of ROS in cells treated with CoCl2 for 12 hrs; possible defect  PMID:31904504; null, homozygous diploid, sodium dodecyl sulfate (0.015%), increased accumulation of ROS relative to wt after treatment for 2hr with SDS PMID:32066383
- SRS2: null, homozygous diploid, zinc dichloride (8mM), increased intracellular accumulation of ROS in cells treated with 8 mM ZnCl2 for 5 hrs PMID:31836620
- SRX1: null, homozygous diploid, 15-acetyldeoxynivalenol (2700μM), increased generation of ROS relative to wt after mycotoxin treatment; partially reversed by 300 μM q PMID:32229167; null, homozygous diploid, deoxynivalenol (2700μM), increased generation of ROS relative to wt after mycotoxin treatment; partially reversed by pretreat PMID:32229167
- SSC1: conditional, classical genetics, significant increase in intrinsic ROS levels based on staining with DCFDA PMID:35252210; reduction of function, classical genetics, significant increase in intrinsic ROS levels based on staining with DCFDA PMID:35252210
- SSE1: null, classical genetics, ginsenoside Rg1 (8μM), null mutant shows no significant change in ROS levels after treatment with ginsenoside Rg1 in contra PMID:41453500
- STB5: null, classical genetics, sodium chloride (1.2M), 2.7-fold increase in ROS levels and a 4.7-fold increase in the number of ROS-positive cells relative PMID:39082808
- STL1: reduction of function, classical genetics PMID:39679667
- STP22: null, homozygous diploid, sodium dodecyl sulfate (0.015%), increased accumulation of ROS relative to wt after treatment for 2hr with SDS PMID:32066383
- SUM1: null, homozygous diploid, zinc dichloride (8mM), increased intracellular accumulation of ROS in cells treated with 8 mM ZnCl2 for 5 hrs PMID:31836620
- SWD1: null, homozygous diploid, cobalt dichloride (1mM), increased intracellular accumulation of ROS in cells treated with CoCl2 for 12 hrs; possible defect  PMID:31904504
- SWI3: null, homozygous diploid, cobalt dichloride (1mM), increased intracellular accumulation of ROS in cells treated with CoCl2 for 12 hrs; possible defect  PMID:31904504
- SWI6: null, homozygous diploid, zinc dichloride (3mM), increased intracellular accumulation of ROS in cells treated with 3 mM ZnCl2 for 2 hrs PMID:31836620
- SWP82 (Swp82p): null, homozygous diploid, zinc dichloride (3mM), increased intracellular accumulation of ROS in cells treated with 3 mM ZnCl2 for 2 hrs PMID:31836620; null, homozygous diploid, zinc dichloride (8mM), increased intracellular accumulation of ROS in cells treated with 8 mM ZnCl2 for 5 hrs PMID:31836620
- SYS1: null, homozygous diploid, zinc dichloride (8mM), increased intracellular accumulation of ROS in cells treated with 8 mM ZnCl2 for 5 hrs PMID:31836620
- TAZ1: null, classical genetics PMID:28188263
- TCB1: null, homozygous diploid, cobalt dichloride (1mM), increased intracellular accumulation of ROS in cells treated with CoCl2 for 12 hrs; possible defect  PMID:31904504
- THR4: null, homozygous diploid, sodium dodecyl sulfate (0.015%), increased accumulation of ROS relative to wt after treatment for 2hr with SDS PMID:32066383
- TIM8: null, classical genetics, increased intracellular ROS level in the null mutant compared to wt, an indicator of elevated oxidat PMID:40001574
- TLD1: null, classical genetics PMID:32295440; null, classical genetics, amphotericin B (0.3µg/ml), increased ROS accumulation relative to wt in AmB treated cells PMID:32295440
- TLG2: null, homozygous diploid, cobalt dichloride (1mM), increased intracellular accumulation of ROS in cells treated with CoCl2 for 12 hrs; possible defect  PMID:31904504
- TOH1 (Toh1p): null, homozygous diploid, sodium dodecyl sulfate (0.015%), increased accumulation of ROS relative to wt after treatment for 2hr with SDS PMID:32066383
- TOM5: null, homozygous diploid, cobalt dichloride (1mM), increased intracellular accumulation of ROS in cells treated with CoCl2 for 12 hrs; possible defect  PMID:31904504
- TOR1: null, classical genetics, logarithmic, increased ROS levels relative to wt in log phase cells PMID:37796660
- TPM1 (tropomyosin TPM1): null, classical genetics, increased levels of cellular ROS, in the null mutant compared to wt, most likely elevated due to inc PMID:42341033
- TPM2 (tropomyosin TPM2): null, classical genetics, minor elevation in cellular ROS levels in the null mutant compared to wt PMID:42341033
- TRM13: null, classical genetics, substantial elevation in intracellular reactive oxygen species levels PMID:32053677
- TRM3: null, classical genetics, substantial elevation in intracellular reactive oxygen species levels PMID:32053677
- TRM44: null, classical genetics, elevated levels of intracellular reactive oxygen species PMID:32053677
- TRM7: null, classical genetics, elevated levels of intracellular reactive oxygen species PMID:32053677
- TRM9: null, classical genetics, gentamycin, increased generation of reactive oxygen species compared to wt cells treated with the aminoglycoside PMID:36708127; null, classical genetics, tobramycin, increased generation of reactive oxygen species compared to wt cells treated with the aminoglycoside PMID:36708127
- TRP1: null, homozygous diploid, sodium dodecyl sulfate (0.015%), increased accumulation of ROS relative to wt after treatment for 2hr with SDS PMID:32066383
- TRR1: null, classical genetics, during stationary phase PMID:16087409
- TRR2: null, homozygous diploid, zinc dichloride (8mM), increased intracellular accumulation of ROS in cells treated with 8 mM ZnCl2 for 5 hrs PMID:31836620; null, homozygous diploid, 15-acetyldeoxynivalenol (2700μM), increased generation of ROS relative to wt after mycotoxin treatment; partially reversed by 300 μM q PMID:32229167; null, homozygous diploid, deoxynivalenol (2700μM), increased generation of ROS relative to wt after mycotoxin treatment; partially reversed by pretreat PMID:32229167
- TSA1: null, homozygous diploid, cobalt dichloride (1mM), increased intracellular accumulation of ROS in cells treated with CoCl2 for 12 hrs; possible defect  PMID:31904504; null, homozygous diploid, 15-acetyldeoxynivalenol (2700μM), increased generation of ROS relative to wt after mycotoxin treatment; partially reversed by 300 μM q PMID:32229167; null, homozygous diploid, deoxynivalenol (2700μM), increased generation of ROS relative to wt after mycotoxin treatment; partially reversed by pretreat PMID:32229167; 1 more
- TSA2: null, classical genetics, elevated total ROS levels; suppressed in the ecm19-Δ tsa2-Δ double mutant PMID:41269904
- TUS1: null, homozygous diploid, zinc dichloride (8mM), increased intracellular accumulation of ROS in cells treated with 8 mM ZnCl2 for 5 hrs PMID:31836620; null, homozygous diploid, sodium dodecyl sulfate (0.015%), increased accumulation of ROS relative to wt after treatment for 2hr with SDS PMID:32066383
- UBC13: null, homozygous diploid, cobalt dichloride (1mM), increased intracellular accumulation of ROS in cells treated with CoCl2 for 12 hrs; possible defect  PMID:31904504
- UBC7: null, homozygous diploid, cobalt dichloride (1mM), increased intracellular accumulation of ROS in cells treated with CoCl2 for 12 hrs; possible defect  PMID:31904504
- UBI4: null, classical genetics PMID:29116578; null, classical genetics, paraquat (2mM) PMID:29116578
- UBP1: null, homozygous diploid, cobalt dichloride (1mM), increased intracellular accumulation of ROS in cells treated with CoCl2 for 12 hrs; possible defect  PMID:31904504
- UBX2: null, homozygous diploid, cobalt dichloride (1mM), increased intracellular accumulation of ROS in cells treated with CoCl2 for 12 hrs; possible defect  PMID:31904504
- UGA1: null, classical genetics, elevated temperature (45°C) PMID:23740823
- UME1: null, homozygous diploid, cobalt dichloride (1mM), increased intracellular accumulation of ROS in cells treated with CoCl2 for 12 hrs; possible defect  PMID:31904504
- UPS1: null, classical genetics, increased levels of ROS relative to wt cells in the absence of stress PMID:37222845; null, classical genetics, UVC (240J/m2), increased levels of ROS relative to wt in cells treated with UVC PMID:37222845
- URE2: null, homozygous diploid, cobalt dichloride (1mM), increased intracellular accumulation of ROS in cells treated with CoCl2 for 12 hrs; possible defect  PMID:31904504
- VAM7: null, homozygous diploid, zinc dichloride (3mM), increased intracellular accumulation of ROS in cells treated with 3 mM ZnCl2 for 2 hrs PMID:31836620; null, homozygous diploid, zinc dichloride (8mM), increased intracellular accumulation of ROS in cells treated with 8 mM ZnCl2 for 5 hrs PMID:31836620
- VID22 (Vid22p): null, homozygous diploid, sodium dodecyl sulfate (0.015%), increased accumulation of ROS relative to wt after treatment for 2hr with SDS PMID:32066383
- VMA10: null, homozygous diploid, cobalt dichloride (1mM), increased intracellular accumulation of ROS in cells treated with CoCl2 for 12 hrs; possible defect  PMID:31904504
- VMA11: null, classical genetics, increased ROS production; further increased after weak acid treatment relative to wt, and for strong PMID:32670247
- VMA13: null, homozygous diploid, cobalt dichloride (1mM), increased intracellular accumulation of ROS in cells treated with CoCl2 for 12 hrs; possible defect  PMID:31904504; null, homozygous diploid, sodium dodecyl sulfate (0.015%), increased accumulation of ROS relative to wt after treatment for 2hr with SDS PMID:32066383
- VMA16: null, homozygous diploid, zinc dichloride (3mM), increased intracellular accumulation of ROS in cells treated with 3 mM ZnCl2 for 2 hrs PMID:31836620; null, homozygous diploid, zinc dichloride (8mM), increased intracellular accumulation of ROS in cells treated with 8 mM ZnCl2 for 5 hrs PMID:31836620
- VMA2: null, systematic mutation set, after exposures to ethanol and amphotericin B PMID:26994074; null, homozygous diploid, cobalt dichloride (1mM), increased intracellular accumulation of ROS in cells treated with CoCl2 for 12 hrs; possible defect  PMID:31904504; null, classical genetics PMID:32291875; 3 more
- VMA21: null, homozygous diploid, zinc dichloride (8mM), increased intracellular accumulation of ROS in cells treated with 8 mM ZnCl2 for 5 hrs PMID:31836620; null, homozygous diploid, cobalt dichloride (1mM), increased intracellular accumulation of ROS in cells treated with CoCl2 for 12 hrs; possible defect  PMID:31904504
- VMA3: null, systematic mutation set, after exposures to ethanol and amphotericin B PMID:26994074; null, homozygous diploid, cobalt dichloride (1mM), increased intracellular accumulation of ROS in cells treated with CoCl2 for 12 hrs; possible defect  PMID:31904504; null, homozygous diploid, sodium dodecyl sulfate (0.015%), increased accumulation of ROS relative to wt after treatment for 2hr with SDS PMID:32066383; 5 more
- VMA5: null, homozygous diploid, cobalt dichloride (1mM), increased intracellular accumulation of ROS in cells treated with CoCl2 for 12 hrs; possible defect  PMID:31904504; null, homozygous diploid, sodium dodecyl sulfate (0.015%), increased accumulation of ROS relative to wt after treatment for 2hr with SDS PMID:32066383
- VPH1 (H(+)-transporting V0 sector ATPase subunit a): null, homozygous diploid, zinc dichloride (3mM), increased intracellular accumulation of ROS in cells treated with 3 mM ZnCl2 for 2 hrs PMID:31836620; null, homozygous diploid, cobalt dichloride (1mM), increased intracellular accumulation of ROS in cells treated with CoCl2 for 12 hrs; possible defect  PMID:31904504
- VPS1: null, homozygous diploid, cobalt dichloride (1mM), increased intracellular accumulation of ROS in cells treated with CoCl2 for 12 hrs; possible defect  PMID:31904504; null, homozygous diploid, sodium dodecyl sulfate (0.015%), increased accumulation of ROS relative to wt after treatment for 2hr with SDS PMID:32066383
- VPS16: null, homozygous diploid, zinc dichloride (8mM), increased intracellular accumulation of ROS in cells treated with 8 mM ZnCl2 for 5 hrs PMID:31836620; null, homozygous diploid, cobalt dichloride (1mM), increased intracellular accumulation of ROS in cells treated with CoCl2 for 12 hrs; possible defect  PMID:31904504
- VPS24: null, homozygous diploid, cobalt dichloride (1mM), increased intracellular accumulation of ROS in cells treated with CoCl2 for 12 hrs; possible defect  PMID:31904504; null, homozygous diploid, sodium dodecyl sulfate (0.015%), increased accumulation of ROS relative to wt after treatment for 2hr with SDS PMID:32066383
- VPS25: null, homozygous diploid, sodium dodecyl sulfate (0.015%), increased accumulation of ROS relative to wt after treatment for 2hr with SDS PMID:32066383
- VPS28: null, homozygous diploid, cobalt dichloride (1mM), increased intracellular accumulation of ROS in cells treated with CoCl2 for 12 hrs; possible defect  PMID:31904504
- VPS29: null, homozygous diploid, zinc dichloride (3mM), increased intracellular accumulation of ROS in cells treated with 3 mM ZnCl2 for 2 hrs PMID:31836620
- VPS30: null, classical genetics, detected by accumulation of rhodamine 123 PMID:17404498
- VPS33: null, homozygous diploid, zinc dichloride (3mM), increased intracellular accumulation of ROS in cells treated with 3 mM ZnCl2 for 2 hrs PMID:31836620; null, homozygous diploid, zinc dichloride (8mM), increased intracellular accumulation of ROS in cells treated with 8 mM ZnCl2 for 5 hrs PMID:31836620; null, homozygous diploid, sodium dodecyl sulfate (0.015%), increased accumulation of ROS relative to wt after treatment for 2hr with SDS PMID:32066383
- VPS35: null, homozygous diploid, zinc dichloride (8mM), increased intracellular accumulation of ROS in cells treated with 8 mM ZnCl2 for 5 hrs PMID:31836620
- VPS36: null, homozygous diploid, sodium dodecyl sulfate (0.015%), increased accumulation of ROS relative to wt after treatment for 2hr with SDS PMID:32066383
- VPS38: null, homozygous diploid, sodium dodecyl sulfate (0.015%), increased accumulation of ROS relative to wt after treatment for 2hr with SDS PMID:32066383
- VPS45: null, homozygous diploid, cobalt dichloride (1mM), increased intracellular accumulation of ROS in cells treated with CoCl2 for 12 hrs; possible defect  PMID:31904504
- VPS5: null, homozygous diploid, cobalt dichloride (1mM), increased intracellular accumulation of ROS in cells treated with CoCl2 for 12 hrs; possible defect  PMID:31904504
- VPS51: null, homozygous diploid, zinc dichloride (8mM), increased intracellular accumulation of ROS in cells treated with 8 mM ZnCl2 for 5 hrs PMID:31836620; null, homozygous diploid, cobalt dichloride (1mM), increased intracellular accumulation of ROS in cells treated with CoCl2 for 12 hrs; possible defect  PMID:31904504
- VPS60: null, homozygous diploid, cobalt dichloride (1mM), increased intracellular accumulation of ROS in cells treated with CoCl2 for 12 hrs; possible defect  PMID:31904504
- VPS63: null, homozygous diploid, sodium dodecyl sulfate (0.015%), increased accumulation of ROS relative to wt after treatment for 2hr with SDS PMID:32066383
- VPS64: null, homozygous diploid, sodium dodecyl sulfate (0.015%), increased accumulation of ROS relative to wt after treatment for 2hr with SDS PMID:32066383
- VPS65: null, homozygous diploid, cobalt dichloride (1mM), increased intracellular accumulation of ROS in cells treated with CoCl2 for 12 hrs; possible defect  PMID:31904504
- VRP1: null, homozygous diploid, cobalt dichloride (1mM), increased intracellular accumulation of ROS in cells treated with CoCl2 for 12 hrs; possible defect  PMID:31904504
- VTC2: null, homozygous diploid, zinc dichloride (3mM), increased intracellular accumulation of ROS in cells treated with 3 mM ZnCl2 for 2 hrs PMID:31836620; null, homozygous diploid, zinc dichloride (8mM), increased intracellular accumulation of ROS in cells treated with 8 mM ZnCl2 for 5 hrs PMID:31836620
- WHI2: null, classical genetics, at the diauxic shift (24 hrs), 74% of cells exhibit high ROS levels compared to 7% of wildtype cells PMID:19208759
- XRS2 (Xrs2p): null, homozygous diploid, cobalt dichloride (1mM), increased intracellular accumulation of ROS in cells treated with CoCl2 for 12 hrs; possible defect  PMID:31904504; null, homozygous diploid, sodium dodecyl sulfate (0.015%), increased accumulation of ROS relative to wt after treatment for 2hr with SDS PMID:32066383; null, classical genetics, double-strand break (DSB), levels of ROS are up-regulated in the null mutant with one DSB compared to the null mutant with no D PMID:39018963
- YAP1: null, classical genetics, during stationary phase PMID:16087409; null, classical genetics, resveratrol treated (5 uM, 20 min.), increased accumulation of ROS in resveratrol treated cells PMID:22674736; null, homozygous diploid, cobalt dichloride (1mM), increased intracellular accumulation of ROS in cells treated with CoCl2 for 12 hrs; possible defect  PMID:31904504; 2 more
- YBL083C: null, homozygous diploid, cobalt dichloride (1mM), increased intracellular accumulation of ROS in cells treated with CoCl2 for 12 hrs; possible defect  PMID:31904504
- YCL007C: null, homozygous diploid, zinc dichloride (3mM), increased intracellular accumulation of ROS in cells treated with 3 mM ZnCl2 for 2 hrs PMID:31836620; null, homozygous diploid, zinc dichloride (8mM), increased intracellular accumulation of ROS in cells treated with 8 mM ZnCl2 for 5 hrs PMID:31836620
- YDL041W: null, homozygous diploid, sodium dodecyl sulfate (0.015%), increased accumulation of ROS relative to wt after treatment for 2hr with SDS PMID:32066383
- YDR008C: null, homozygous diploid, sodium dodecyl sulfate (0.015%), increased accumulation of ROS relative to wt after treatment for 2hr with SDS PMID:32066383
- YDR149C: null, homozygous diploid, sodium dodecyl sulfate (0.015%), increased accumulation of ROS relative to wt after treatment for 2hr with SDS PMID:32066383
- YDR442W: null, homozygous diploid, cobalt dichloride (1mM), increased intracellular accumulation of ROS in cells treated with CoCl2 for 12 hrs; possible defect  PMID:31904504
- YEH2: null, homozygous diploid, cobalt dichloride (1mM), increased intracellular accumulation of ROS in cells treated with CoCl2 for 12 hrs; possible defect  PMID:31904504
- YGR160W: null, homozygous diploid, sodium dodecyl sulfate (0.015%), increased accumulation of ROS relative to wt after treatment for 2hr with SDS PMID:32066383
- YJL107C: null, homozygous diploid, cobalt dichloride (1mM), increased intracellular accumulation of ROS in cells treated with CoCl2 for 12 hrs; possible defect  PMID:31904504
- YJL218W: null, homozygous diploid, zinc dichloride (8mM), increased intracellular accumulation of ROS in cells treated with 8 mM ZnCl2 for 5 hrs PMID:31836620
- YKL069W: null, homozygous diploid, 15-acetyldeoxynivalenol (2700μM), increased generation of ROS relative to wt after mycotoxin treatment; partially reversed by 300 μM q PMID:32229167; null, homozygous diploid, deoxynivalenol (2700μM), increased generation of ROS relative to wt after mycotoxin treatment; partially reversed by pretreat PMID:32229167
- YKL118W: null, homozygous diploid, cobalt dichloride (1mM), increased intracellular accumulation of ROS in cells treated with CoCl2 for 12 hrs; possible defect  PMID:31904504
- YKL136W: null, homozygous diploid, sodium dodecyl sulfate (0.015%), increased accumulation of ROS relative to wt after treatment for 2hr with SDS PMID:32066383
- YLR358C: null, homozygous diploid, sodium dodecyl sulfate (0.015%), increased accumulation of ROS relative to wt after treatment for 2hr with SDS PMID:32066383
- YLR374C: null, homozygous diploid, cobalt dichloride (1mM), increased intracellular accumulation of ROS in cells treated with CoCl2 for 12 hrs; possible defect  PMID:31904504; null, homozygous diploid, sodium dodecyl sulfate (0.015%), increased accumulation of ROS relative to wt after treatment for 2hr with SDS PMID:32066383
- YML012C-A: null, homozygous diploid, cobalt dichloride (1mM), increased intracellular accumulation of ROS in cells treated with CoCl2 for 12 hrs; possible defect  PMID:31904504
- YMR265C: null, homozygous diploid, cobalt dichloride (1mM), increased intracellular accumulation of ROS in cells treated with CoCl2 for 12 hrs; possible defect  PMID:31904504
- YNL296W: null, homozygous diploid, cobalt dichloride (1mM), increased intracellular accumulation of ROS in cells treated with CoCl2 for 12 hrs; possible defect  PMID:31904504; null, homozygous diploid, sodium dodecyl sulfate (0.015%), increased accumulation of ROS relative to wt after treatment for 2hr with SDS PMID:32066383
- YOR331C: null, homozygous diploid, cobalt dichloride (1mM), increased intracellular accumulation of ROS in cells treated with CoCl2 for 12 hrs; possible defect  PMID:31904504; null, homozygous diploid, sodium dodecyl sulfate (0.015%), increased accumulation of ROS relative to wt after treatment for 2hr with SDS PMID:32066383
- YPK9 (putative acid anhydride hydrolase): null, classical genetics, accumulates ROS relative to wt due to elevated intracellular oxidative stress PMID:34524607; null, classical genetics, hydrogen peroxide (3mM), accumulates ROS relative to wt in H2O2-treated cells due to elevated intracellular oxidative stress PMID:34524607
- YPL102C: null, homozygous diploid, cobalt dichloride (1mM), increased intracellular accumulation of ROS in cells treated with CoCl2 for 12 hrs; possible defect  PMID:31904504
- YPR123C: null, homozygous diploid, sodium dodecyl sulfate (0.015%), increased accumulation of ROS relative to wt after treatment for 2hr with SDS PMID:32066383
- YPT31: null, homozygous diploid, sodium dodecyl sulfate (0.015%), increased accumulation of ROS relative to wt after treatment for 2hr with SDS PMID:32066383
- YPT6: null, homozygous diploid, zinc dichloride (8mM), increased intracellular accumulation of ROS in cells treated with 8 mM ZnCl2 for 5 hrs PMID:31836620
- YVH1: null, homozygous diploid, cobalt dichloride (1mM), increased intracellular accumulation of ROS in cells treated with CoCl2 for 12 hrs; possible defect  PMID:31904504
